Organism: Homo sapiens
Source: UniBind robust binding sites (part 9 of 14)
Method: ChIP-seq peaks with a well-placed motif match, within 1000 bases of a transcription start site; from most of the collection's experiments

Genes with a site, most supported first, continued:
ZNF444, ZNF749, ZSCAN22, LOC105372480, LINC01875, TPO, MYT1L, LOC124907725, ENSG00000289191, AC092687.1, NBAS, WDCP, LINC01381, MAPRE3, LINC01460, FOSL2-AS1, PRORSD1P, EMX1, RPL37P10, RNF181, ENSG00000288858, ZNF2, ENSG00000289685, NCAPH, LONRF2,
ACOXL, WASH2P, AC092623.1, SPC25, ENSG00000237380, PTH2R, BARD1, SNHG31, KCNE4, SLC19A4P, AC012507.3, AC112721.2, SCRT2, ENSG00000270299, SEC23B, ENSG00000230155, AL359555.2, SGK2, LOC105372710, ENSG00000223669, ENSG00000279414, CCT8, AP001062.3, CECR3, AC016026.2,
UFD1, AC000082.1, IGLVI-68, ENSG00000253920, ENSG00000211674, ENSG00000271181, PITPNB, MIR3909, APOL6, GCAT, AL031587.4, GRAMD4, BX539320.1, ADM2, AC026202.2, RPUSD3, SNORA7A, SCN5A, LOC105377035, ENSG00000188086, NPRL2, CYB561D2, ENSG00000272104, C3orf18, CEP15,
LOC105373999, TMEM45A, AC026341.1, CFAP91, ENSG00000285585, AC072026.2, CASR, KPNA1, LOC107984000, COPG1, ASTE1, NEK11, MRPS22, LOC124909496, ENSG00000278234, ENSG00000244265, DNAJC19, CHRD, ENSG00000290021, BCL6, ENSG00000289331, ENSG00000282206, ENSG00000289929, LINC00885, ZNF141,
ENSG00000290180, NKX3-2, DHX15, LIAS, RPL9, EXOC1, PRDM8-AS1, RPL34, RPL34-DT, LARP7, MGST2, ENSG00000248208, NPY5R, ENSG00000288776, ADCY2, TARS1, ENSG00000249572, ENSG00000188850, FGF10-AS1, PPWD1, CENPK, AK6, RAD17, LOC124900205, DCP2,
HSD17B4, BRD8, SPDL1, AC139493.2, GRK6, RNF130, ENSG00000253908, ENSG00000217746, ENSG00000291338, ENSG00000287966, ENSG00000204709, HCP5, ENSG00000233902, SNORD48, WHR1, DXO, CYP21A2, MIR7159, RSPH9, CD109, ENSG00000227215, KLHL32, KPNA5, SHPRH, AIRN,
ENSG00000287656, TBXT, LNCDAT, AC005082.2, ENSG00000188185, AC013436.1, IGFBP1, ZNF736, ERV3-1, ENSG00000277072, ENSG00000289346, ENSG00000290833, ENSG00000242073, ENSG00000105793, ENSG00000280440, CLDN12, ENSG00000273299, AC079760.1, BHLHA15, TSC22D4, ENSG00000279086, ENSG00000277269, AC004975.2, LEPROTL1, ENSG00000289334,
ASH2L, MRPL15, TRIM55, AC022874.1, ENSG00000239917, NOL6, SPMIP6, NPR2, LOC105376060, AL390791.1, BX470209.2, ZNF782, LOC124902232, KLF4, RN7SL30P, LMX1B-DT, GPR107, ENSG00000289226, ENSG00000289933, AL390778.2, SEC16A, GTPBP6, IL3RA, ATP6AP2, KRABD4,
ZNF41, WNK3, ENSG00000230956, ENSG00000270308, TRMT2B, CUL4B, TEX13D, RTL8B, PNCK, UBL4A, TMLHE, VAMP7, ENSG00000227589, PGD, AL137802.1, ENSG00000236648, NR0B2, ENSG00000278966, CSMD2, MIR6732, ZNF684, EIF2B3, TXNDC12, CYP2J2, LOC101927434,
ENSG00000242598, AC092807.2, GBP4, AC099063.4, ENSG00000230427, RNU6-792P, LINC02798, NBPF15, S100A9, AL358472.3, LMX1A, FIRRM, METTL18, ENSG00000223396, ENSG00000288738, LINC02257, ENSG00000279774, LINC00707, ENSG00000232624, JCAD, CXCL12, ENSG00000278531, PARGP1, TIMM23, WDFY4,
PHYHIPL, MICU1, VCL, ZNF503, RPS24, FFAR4, PI4K2A, INA, EMX2OS, PLPP4, AC009988.1, MMP21, AL158166.1, ENSG00000232259, PPIAP32, KNDC1, KRTAP5-AS1, OR51H1, PIK3C2A, HPS5, GTF2H1, MRGPRX2, E2F8, C11orf91, OR4C6,
TMEM109, TMEM138, KCNK4, KCNK4-CATSPERZ, MEN1, CDCA5, ZFPL1, SYVN1, SNX32, EFEMP2, FGF3, AP003555.2, NUMA1, LRRC51, LRTOMT, CCDC89, ENSG00000254843, CHORDC1, ENSG00000280367, TRPC6, KIAA1191P2, FXYD6-FXYD2, TMEM218, NFRKB, OPCML-IT1,
ENSG00000118976, LPAR5, STRAP, CMAS, PDZRN4, KANSL2, KRT5, SP1, HOXC11, NAB2, MARS1, LLPH, LLPH-DT, ANAPC7, AC069209.1, RIMBP2, ZNF26, GTF3A, AL161891.1, NUFIP1, GPALPP1, OBI1, GRTP1, ADPRHL1, OXA1L,
OXA1L-DT, ZFHX2, POLE2, ENSG00000234911, ZBTB25, ZBTB1, ENSG00000258813, TTLL5, ERG28, BDKRB2, CYP46A1, CINP, TECPR2, IGHV5-78, MIR5195, RN7SL495P, ENSG00000260159, KNSTRN, RAD51, RAD51-AS1, TRIM69, LIPC-AS1, RNF111, IGDCC3, IDH3A,
CRABP1, ENSG00000260836, ANPEP, NGRN, ENSG00000275674, ZNF774, ENSG00000288991, TELO2, ENSG00000285952, LINC02130, COG7, LOC124903667, AC092725.1, LAT, SEPTIN1, AC106886.3, ENSG00000260082, RARRES2P5, CYLD-AS1, AC109462.1, GNAO1, DOK4, GINS3, AC009118.2, BEAN1-AS1,
AC099521.1, SDR42E1, RNU1-103P, AC018695.8, SLC7A5, CYBA, AC135782.3, AC133919.2, RN7SL105P, ATP1B2, TRAPPC1, ALOX15B, CTC1, ENSG00000227919, ENSG00000235546, LINC02002, LOC105371597, MIR144, ENSG00000178082, ENSG00000267648, ENSG00000271013, GPR179, MEOX1, TMEM100, MIR142HG,
MARCHF10-AS1, ENSG00000291117, ENSG00000279361, SLC16A6, MIR635, KCNJ2-AS1, ENSG00000278200, ENSG00000289140, AC145207.2, ENSG00000264714, CHMP1B, ENSG00000267570, RPS4XP18, RMC1, TTC39C-AS1, LMAN1, MIR3187, JSRP1, VMAC, ENSG00000267314, ZNF121, TNPO2, NACC1, ENSG00000267594, CYP4F36P,
ENSG00000269243, ENSG00000273654, AC123912.4, ZNF276-AS1, AC008555.1, ENSG00000269037, LINC00904, GAPDHS, ZNF383, ENSG00000290031, ENSG00000269800, ZNF222, ENSG00000267022, ENSG00000267144, ENSG00000267173, ZNF285, AC022154.1, ZNF628, ENSG00000269859, ENSG00000235665, LINC01376, MIR4757, DPY30, ENSG00000288937, CDKL4,
OXER1, AC017006.1, EPCAM, ETAA1, C1D, TIA1, CYP26B1, ENSG00000232508, ENSG00000224607, RPL31, AC016738.1, LOC124907878, TMEM177, LINC01101, HAT1, ZDBF2, PCED1CP, AC012513.1, PAX3, USP40, SIRPA, LOC124904880, RPS15AP1, PLTP, RTF2,
ENSG00000238220, CLIC6, KRTAP10-6, KRTAP10-10, ENSG00000206145, ENSG00000290799, LINC01638, SLC5A1, ENSG00000232073, Z82185.1, EIF3L, CBX7, RTL6, SMC1B, RIBC2, TYMP, MRPS25, WDR48, SCN11A, ULK4, CCRL2, CCR5AS, VPS26BP1, MIR5193, ENSG00000288896,
RAB43, PIK3R4, TF, P2RY14, PTX3, SCHIP1, PCGF3, DGKQ, C4orf50, PSAPL1, ZNF518B, CXCL1, TMEM248P1, DDX60L, LINC02363, TRPC6P7, AC093824.2, AC010634.1, SREK1, AC025442.1, CCDC125, MAP1B, AP3B1, EDIL3, EDIL3-DT,
GLRX, ST8SIA4, ENSG00000289912, NUDT12, SRP19, ENSG00000277524, ENSG00000274934, ENSG00000283602, PCDHB1-AS1, LARS1, ENSG00000253618, MIR378A, CAMK2A, ZNF300, C1QTNF2, LINC01366, ENSG00000275038, RN7SL339P, UNC5A, ENSG00000228259, BOLA2P3, H3C11, ENSG00000226314, ZKSCAN4, ENSG00000290478,
HLA-L, BICRAL, DRC5, SACK1B, ENSG00000290597, FAM135A, CD109-AS1, COX7A2, HTR1B, AKIRIN2, ASCC3, ENSG00000260000, ZUP1, RPL15P9, SNORD101, OLIG3, CCDC28A, CCDC28A-AS1, LINC01625, RNA5SP221, ENSG00000270593, MALSU1, AC004847.1, NUPR2, ZNF107,
ABHD11, SPDYE5, FGL2, DPY19L2P2, SLC26A5, IQUB, ENSG00000230101, ZYX, ENSG00000284048, RP1L1, SLC7A2, CHILL1, AC091182.2, AC124067.4, BAG4, LSM1, ATP6V1H, LYPLA1, ADHFE1, ENSG00000285791, AC009879.4, MMP16, AP000426.1, MAL2, AC108136.1,
LYNX1-SLURP2, PUM3, ENSG00000289552, RANBP6, PTPRD-AS1, RPS6, MLLT3, SMU1, CYP4F26P, SIGMAR1, LOC730098, AL162231.2, ENSG00000261215, IGFBPL1, TMEM252, TMEM252-DT, TJP2, FGD3, CCDC180, COL15A1, ENSG00000270412, SMC2, CCDC187, PTGDS, ENSG00000284341,
ENSG00000285896, TAB3, ENSG00000238123, KRT18P68, TAF1, LRRFIP2P1, JPX, ENSG00000274430, ENSG00000276784, SLC25A43, SASH3, AFF2, ENSG00000237659, LINC01646, KIAA2013, MIR4632, DDI2, HSPB7, LINC01783, RPA2, LDC1P, TINAGL1, ENSG00000229167, SYNC, PSMB2,
THRAP3, RSPO1, ENSG00000230585, MRPL37, CYB5R5, FYB2, ENSG00000238242, SLC35D1, AL353771.1, LINC01781, GTF2B, ALG14, RNU1-151P, APH1A, ENSG00000289432, AL358393.1, LINC01686, AL391645.1, AL592146.2, ENSG00000234219, RPS15P2, GREM2, IL9RP2, LINC02642, MINDY3,
PTCHD3, LOC105376478, ENSG00000289898, ENSG00000226964, ZWINT, LINC00845, ENSG00000224851, ADAM8, DRD4, TSPAN32, C11orf21, OR51H2P, SCUBE2, COPB1, CALCA, PSMC3, ENSG00000254518, SEPTIN7P11, PRPF19, ENSG00000257052, LRRN4CL, LOC105369344, ENSG00000278050, PCNX3, TPCN2,
ENSG00000260877, AP002433.1, LAYN, CEP164, AP000892.1, HINFP, ENSG00000289391, AP002856.3, B3GAT1-DT, DYRK4, MAGOHB, AC008083.2, BCDIN3D, AQP5, AQP5-AS1, AC025259.1, ITGA7, RDH16, SAXO6, BEST3, AC063948.1, RNU4-1, B3GNT4, ENSG00000256827, MIR5188,
RPS20P30, RNU6-717P, LSP1P1, SMAD9, KBTBD6, KBTBD6-DT, RNU6-74P, EPSTI1, AL138686.1, GPR180, F10-AS2, DHRS1, NOP9, PAX9, AL365295.2, DLGAP5, MTHFD1, AL122035.1, ENSG00000259010, NGB, NRXN3, ENSG00000258691, LOC105370654, MIR154, RPL17P4,
FSIP1, LOC105370941, CCDC9B, RPAP1, CCDC33, ENSG00000290426, NME3, CPPED1, KDM8, ENSG00000273724, ENSG00000261299, LOC100421259, ENSG00000260782, GNAO1-DT, CCL22, ENSG00000265690, HSBP1, CDH13-AS2, ENSG00000288849, GSE1-AS1, AC009108.3, JPH3, IL17C, XAF1, RNU6-1057P,
TUFMP1, ENSG00000264435, AP2B1, CCL3, LOC105371757, CWC25, MIR4727, HSPB9, PYY, ENSG00000267750, PLEKHM1, TMEM92, TACO1, LGALS3BP, ENSG00000289182, AC132938.2, MIR6718, ENSG00000279885, AC090206.1, ZNF271P, LOC105372143, AC005909.2, TMX3, TSHZ1, PLPP2,
CIMAP1D, R3HDM4, ATP5F1D, ENSG00000280103, PLIN4, TIPE1, ENSG00000289255, ADAMTS10, AC024575.1, ENSG00000275540, NFKBID, ACTMAP, ZNF226, AC138470.2, AC092306.1, STRN4, CCDC9, AC008532.1, ENSG00000269352, KLK5, LILRB4, ZNF154, ENSG00000286104, GACAT3, ADCY3,
ENSG00000224220, LOC101929386, CRIM1-DT, HEATR5B, GPATCH11, SLC8A1, ENSG00000288992, LOC107985876, ENSG00000274547, TMEM247, ENSG00000223897, PNPT1, ENSG00000237522, LOXL3, ENSG00000186854, ENSG00000231822, MRPS9, MRPS9-AS2, LINC01886, IWS1, ENSG00000227632, ENSG00000234398, ENSG00000226878, TANK, ENSG00000224467,
ENSG00000227180, AC068196.1, RNU6-169P, SUMO1, WDR12, SAILR, UNC80, LINC00471, AC097713.3, AC093585.1, MTERF4, ENSG00000289253, AL049646.1, AL049648.1, ENSG00000227063, BPIFB4, FER1L4, AAR2, R3HDML, LINC01273, AL391097.3, ENSG00000176659, LTN1, LOC124900469, ENSG00000289939,
RIPPLY3, AP001429.1, TTC3-AS1, ERG, P2RX6, IGLV10-54, UQCR10, SEC14L4, Z82215.1, ADSL, ENSG00000284431, TRNT1, MTMR14, ENSG00000284669, ZNF35, CDCP1, MIR4443, ENSG00000232352, ENSG00000235058, KBTBD8, AC020655.1, ENSG00000288679, TRMT10C, RPL24, ENSG00000244119,
RFKP2, AC079841.2, CFAP100, CFAP100-DT, TRH, MRPL42P6, AC083801.2, CLCN2, PLAAT1, ENSG00000289385, ENSG00000225742, SPON2, ENSG00000258507, RELL1, ENSG00000285454, ENSG00000250322, LOC100419356, ZNF827, LINC02355, LINC02430, ENSG00000288637, MAP9, ENSG00000289139, ENSG00000221990, SLC12A7,
PPP4R2P5, RXFP3, PELO-AS1, RNU6-294P, SREK1IP1, CWC27, XRCC4, TMEM167A, AC114311.1, ENSG00000230789, ENSG00000249881, SH3RF2, ENSG00000118990, RNF44, MIR6720, FOXC1, H3C1, LOC101928743, ENSG00000290009, H1-5, ZKSCAN3, ENSG00000176998, HLA-V, ENSG00000237669, LINC02569,
HSPA1L, HSPA1B, ENSG00000289829, RNY4P10, RAB44, CMTR1, TBCC, RRP36, RIPPLY2, AL139232.1, LAMA4, TSPYL4, CENPW, RBM11P1, AL355297.2, TBP, ENSG00000287883, AC093627.3, CYCS, ENSG00000213786, DDX56, COBL, CHCHD2, ZNF92, ABCB4,
ABCB1, COPS6, ENSG00000235333, ENSG00000275359, ENSG00000292309, ENSG00000289434, FLNC-AS1, AC058791.1, ENSG00000235967, IFT56, TAS2R60, ENSG00000290095, KMT2C, XRCC2, LINC01287, AC006372.2, PTPRN2, ARHGEF10, XPO7, ENSG00000253483, ENSG00000289461, AC124067.2, ENSG00000285880, ENSG00000289514, TRPA1,
FLJ46284, GRHL2, ENSG00000285982, SLC30A8, HAS2-AS1, MIR1205, AC134682.1, ENSG00000227069, AL354718.2, ENSG00000289163, RALGAPA1P1, AL359636.2, RABEPK, RALGPS1, PLPP7, MIR6722, TMEM210, ENSG00000261793, CLCN4, SCML1, LOC124900492, SUV39H1, OTUD5, CCDC120, MIR532,
MIR188, CHRDL1, NAA10, HCFC1, TTTY11, ENSG00000241859, CDY7P, PLEKHN1, ECE1-AS1, DNAJC8, LOC100128093, OXCT2P1, ATP6V0CP4, LURAP1, DMBX1, CYP4A11, DMRTA2, AL592431.1, GIPC2, RPF1, GBP2, GBP5, ENSG00000288810, NBPF8, RNVU1-7,
AL358472.4, DCST1, INSRR, CFAP45, MIR4259, ENSG00000287040, LY9, ENSG00000227776, MIR199A2, ENSG00000230630, TNFSF4, BRINP2, RNASEL, SYT2, ESRRG, MTARC2, RNA5S12, TMEM78, AL160004.1, ENSG00000285988, ATP5F1C, CUL2, CSTF2T, FAM13C, DDIT4-AS1,
AL512662.2, RGR, BLNK, HOGA1, ENSG00000249967, AL139241.1, C10orf95, PDCD11, ATP5MK, ENSG00000213438, ENSG00000254536, SPTY2D1, IGSF22, KBTBD4, FOLH1, TMEM109-DT, FRMD8, AP001266.1, AIP, MIR6752, ENSG00000228286, FAM168A, ENSG00000279117, OMP, CWC15,
MMP7, ENSG00000256717, MIR4492, MIR4493, AP003025.2, B3GAT1, LOC390282, NTF3, FAM90A1, ALG1L10P, ENSG00000270296, MED21, LOC100419293, HOXC-AS1, PRIM1, INHBE, ALX1, DUSP6, AC024909.1, ENSG00000258012, CRADD, UTP20, AC068643.1, AC004263.1, HNF1A-AS1,
AC069209.2, RPL21P1, ENSG00000225039, UBE2L5, CCNA1, FREM2, ENSG00000225727, TARDBPP2, AL356313.1, RPL15P18, MIR8073, LINC00454, TEP1, AP1G2-AS1, TTC6, ENSG00000258401, AL591770.1, SYT16, ENSG00000289290, ENSG00000275630, ALDH6A1, IFI27L2, ENSG00000274884, SNORD114-20, SNORD114-22,
SNORD114-21, SNORD116-19, AC124312.3, SNORD116-20, SNORD115-11, ENSG00000223509, LINC02256, CHRM5, LOC105370777, HYPK, RPL32P30, ANKDD1A, ITGA11, ANP32A, RPLP1, PML, TUBAP4, NTRK3-AS1, ENSG00000258384, ENSG00000289200, WASH4P, MIR6859-4, MRPL28, SSTR5-AS1, AC009065.3,
ATF7IP2, LOC105371083, SNN, MIR193B, XYLT1, UQCRC2, AC092119.2, AC008870.1, CHP2, TLCD3B, YPEL3, YPEL3-DT, SALL1, LOC105371256, ZDHHC7, ACSF3, ENSG00000262920, ENSG00000262953, RPL19P18, NOS2, SUPT6H, SDF2, ENSG00000275613, RPL23, SNORA21,
ENSG00000248807, DHX58, LINC02210, LINC02210-CRHR1, SNF8, ENSG00000289021, AC005823.2, ENSG00000229590, AC005962.1, CACNG1, DNAI2, JPT1, NUP85, ERLN, AC127496.4, AP000894.3, MYL12A, AP005329.3, ENSG00000264000, LOC107985122, CIDEA, SLC35D4, CLUHP6, ZSCAN30, AC011815.1,
GALNT1, SERPINB8, LOC105372165, NETO1, LINC02864, PLPPR3, CNN2, POLR2E, CHAF1A, HDGFL2, TNFSF9, ZNF557, MBD3L3, CCL25, CERS4, SWSAP1, ZNF440, ENSG00000279716, ZNF486, POP4, ENSG00000239253, ENSG00000269811, ENSG00000279971, ENSG00000226510, ERCC2,
INAFM1, SNRNP70, ZNF888, ENSG00000269646, ZNF579, ZNF581, ZNF547, TRAPPC2B, ENSG00000268133, AC017053.1, LINC00954, RNA5SP91, ENSG00000290100, RNU6-951P, ENSG00000276048, MIR216A, LOC124906013, ENSG00000242735, RN7SL211P, MEIS1, NOTO, AC021188.1, MITD1, MRPL30, ROSSALIND,
TSLIG2, ENSG00000272994, PAX8-AS1, RABL2A, RPL23AP7, MIR663B, SCYL2P1, CARF, FASTKD2, MDH1B, FN1, ENSG00000230695, MOGAT1, UGT1A5, TWIST2, SIRPB2, INSM1, ENSG00000234832, APMAP, AL035661.2, LOC284798, ENSG00000282995, AL133343.1, ENSG00000261582, RNA5SP486,
DOK5, ENSG00000225806, HRH3, GATA5, MRGBP, RNA5-8SN2, AP000959.1, LOC101928107, ENSG00000231004, PPIL2, LINC02554, ENSG00000237977, POLR2F, C22orf23, APOBEC3G, RRP7BP, ENSG00000289517, ENSG00000235159, RABL2B, ENSG00000224808, SLC6A11, ENSG00000224039, ENSG00000287069, TRIM71, ENSG00000236869,
LIMD1, CCR9, PLXNB1, RASSF1-AS1, PROK2, LOC105377156, SHQ1, CLDND1, LINC02014, DNAJC13, RNF13, AADAC, ABCC5-AS1, MAP3K13, MASP1, LOC101929130, ENSG00000214145, AC147067.1, PARM1-AS1, FAM13A, ENSG00000248511, ADH5, LOC100507053, AC096711.2, LOC101927414,
ENSG00000249012, SLC1A3-AS1, ISL1-DT, SMIM15, ENSG00000251279, STARD4-AS1, FEM1C, SRFBP1, ECSCR, ENSG00000279686, PSD2-AS1, UBLCP1, ENSG00000288764, AC011410.1, C5orf47, HIGD2A, ENSG00000274813, AC034213.1, ENSG00000217566, F13A1, ENSG00000274541, LOC100130357, PRL, CMAHP, H2BC4,
H1-4, ENSG00000289467, ENSG00000290051, ABCF1, ENSG00000290047, MRPS18B, PPP1R10, HLA-C, ENSG00000288813, HSPA1A, NEU1, GNMT, ENSG00000289611, ENSG00000228124, LOC644269, RPS24P12, ENSG00000213076, SKAP2, HOXA11-AS, ENSG00000231916, IGFBP3, SEC61G, SEC61G-DT, TUBBP6, AC074024.1,
DLX5, ATP5MF, ATP5MF-PTCD1, MUC12-AS1, MIR4653, COL26A1, MIR6132, LOC392787, LRGUK, TRPV6, MIR6892, TMEM176A, ENSG00000289248, MIR8055, CDCA2, ENSG00000253907, PNOC, KIF13B, LINC00589, ENSG00000253817, ENSG00000248347, AC022679.2, AC068389.1, VCPIP1, ENSG00000245910,
CA3, ENSG00000253577, POU5F1B, SLA, LRRC24, KLF4P1, FREM1, TESK1, ENSG00000288586, NINJ1, AL161729.2, ZNF367, MSANTD3-TMEFF1, ZFP37, TNC, TLR4, ENSG00000285082, ST6GALNAC4, TOR1A, SNORD62A, AL669970.2, LCNL1, CIMIP2A, CACNA1B-AS2, MOSPD2,
FANCB, PIGA, ENSG00000288759, GRIPAP1, HSD17B10, ZXDB, EFNB1, SLC7A3, IL2RG, ENSG00000285171, MED12, BRWD3, LOC124905202, PCDH19, BEX5, RAB9B, CT83, RNF113A, NDUFA1, INTS6L, INTS6L-AS1, VMA21, AF274853.1, GDI1, MPP1,
ENSG00000224240, RPL22, CASZ1, NBPF1, RNU1-2, ENSG00000229106, DHDDS, RN7SL679P, ENSG00000290006, AL360012.1, RNU11, MAP7D1, MPL, SNORD46, AL135960.1, CTBS, ENSG00000284882, LINC02788, PLPPR4, LINC01307, CHI3L2, ENSG00000224167, RNVU1-2A, ENSG00000291242, NBPF12,
LOC128071544, AC242842.1, ENSG00000284964, ENSA, LOC112268239, LCE1E, SMG5, MRPL24, ENSG00000236957, LOC105371458, ATP1A2, LHX4, SHISA4, ENSG00000223774, AL161793.1, EPRS1, LOC124904522, JMJD4, GJC2, LOC124904535, ENSG00000233021, KIN, GATA3, STAM, STAM-DT,
SLC39A12-AS1, RN7SL241P, ENSG00000228816, ZNF37BP, AL137026.1, ENSG00000277288, CDK1, DNA2, ENSG00000288559, DYDC2, DYDC1, NEURL1-AS1, ENSG00000256925, IFITM2, ENSG00000288681, ART5, MIR5691, H3P33, ENSG00000254791, PTPN5, ENSG00000278045, ENSG00000289990, KF459542.1, PRG3, RNU6-933P,
SCGB2A2, SLC22A24, OTUB1, LINC02723, MASCRNA, AP001107.6, AP002807.1, RPL31P46, AP003718.1, ENSG00000256779, DCUN1D5, HOATZ, PPP1R10P1, ENSG00000279711, IGSF9B, AC006063.2, MIR200CHG, A2ML1, ENSG00000214826, CLEC1B, DBX2, ENSG00000257319, MCRS1, LRP1, DTX3,
CDK4, ENSG00000251301, LINC02882, AC025257.1, CAPS2, ENSG00000257894, PPFIA2, METAP2, ANO4, AC010205.1, RPL9P24, AC025265.3, ISCU, SVOP, ENSG00000279630, ENSG00000279087, LOC124903045, ENSG00000279905, RAN, ENSG00000279976, AC137590.2, XPO4, ENSG00000215483, ENSG00000226519, SMIM2-AS1,
THSD1, PCDH8, SLC15A1, LINC00552, RNASE6, SLC39A2, ENSG00000289111, ENSG00000253563, ENSG00000258462, HIF1A-AS3, ENSG00000274397, LIN52, ENSG00000258544, TRMT61A, IGHV3-75, ENSG00000291258, AC174469.1, RN7SL185P, ENSG00000279409, LTK, SNAP23, MFAP1, TEX9, AC100830.2, CLPX,
NR2E3, ENSG00000275527, ENSG00000260892, BNC1, PRC1, RGS11, ENSG00000279441, GNG13, IGFALS, CEMP1, MIR3178, NUPR1, ENSG00000284685, SPN, ENSG00000261332, ZNF267, ENSG00000280344, AC040174.1, ENSG00000279887, LOC124903750, ALOX12, PIK3R6, RPS17P3, AC007923.4, ENSG00000265794,
AC024610.2, LHX1, MRPL45, ERBB2, GSDMA, TNS4, ENSG00000249176, EPN3, LOC100996660, ENSG00000265469, AC111170.1, ENSG00000267432, AC027601.3, CCDC137, OXLD1, AC139530.3, ENSG00000279744, ENSG00000279613, FN3K, ENSG00000263627, CABYR, PSMA8, RPL12P40, ENSG00000266905, LOC105372126,
LINC01416, ATP8B1, AC064801.1, RN7SL705P, ENSG00000267287, NDUFS7, ENSG00000275468, ZFR2, ANKRD24, RPL7P50, ENSG00000269761, MIR4999, ZNF317, GET3, ENSG00000267417, NANOS3, ENSG00000266913, CLEC4OP, AC024075.3, AC010463.2, ZNF506, ENSG00000267581, TSHZ3, ENSG00000267662, ZNF420,
AC010632.1, SPRED3, IFNL3, HIPK4, NUMBL, CLPTM1, NOVA2, FKRP, AP2S1, FTL, TRPM4, CD37, NAPSB, SPIB, AC011473.1, ZNF845, ENSG00000213016, LILRB1, MIR6802, ZNF667-AS1, ZNF667, MIMT1, ZIM2, ZNF586, ZNF606,
ZNF606-AS1, ENSG00000225234, AC092617.1, ENSG00000227938, LINC02583, LOC124906002, ENSG00000284608, LMAN2L, IL38, INHBB, QTMAN-AS1, DAPL1, PSMD14, LOC100289479, AC016737.2, ATF2, MIR933, AC096649.1, ENSG00000238082, CWC22, CMKLR2, ENSG00000287498, ZFAND2B, MIR4269, AL121761.1,
MIR663A, DUX4L33, PROCR, EIF6, LINC01523, ENSG00000226284, CIMIP1, AL139349.1, MIR6813, NPBWR2, ENSG00000214976, ENSG00000205622, PTTG1IP, ENSG00000289009, USP18, TMEM191B, LRRC74B, ENSG00000231392, ENSG00000279699, INPP5J, APOBEC3D, RPS19BP1, MIRLET7A3, PLXNB2, BHLHE40,
GRM7, MIR3714, ENSG00000290076, AC018358.1, ZNF662, MIR6823, SLC38A3, SNORD69, ENSG00000237456, CLDND1-AS1, ABHD10, QTRT2, CCDC191, TMEM39A, HSPBAP1, NUP210P1, PLXND1, NUDT16L2P, ZIC4, ENSG00000248564, ENSG00000231707, ENSG00000250568, LOC107986281, CENPC, BMP3,
BBS7, BBS7-DT, ENSG00000249741, PRMT9, TMEM154, AC103879.1, SORBS2-AS1, ENSG00000188002, SDHAP3, AC116361.1, NENFP3, AC008875.3, CCL28, FST, GZMA, ADAMTS6, AC093278.2, CCNH, ENSG00000285190, STARD4, LOC105379178, PITX1, AC008406.3, WDR55, PCDHGA1,
HDAC3, ARAP3, GRXCR2, ENSG00000275871, GM2A, RGS14, ENSG00000291283, IRF4, RNF182, ENSG00000286631, H4C3, H2AC6, H3C6, H4C8, ENSG00000289447, H2BC12, MIR3143, H2AC12, ZNF391, H3C12, DDX39BP2, SFTA2, ENSG00000271581, HLA-DQB1, HLA-DMB,
COL11A2, ZBTB9, ENSG00000274259, MIR4642, ENPP4, AL035701.1, ENSG00000216775, ENSG00000218048, KHDC1L, CASP8AP2, COQ3, ENSG00000216316, SERINC1, ENSG00000279114, MTFR2, ULBP2, RPL31P29, LOC100420839, ENSG00000146521, AL009178.3, PRKAR1B-AS1, EIF2AK1, ENSG00000285592, GPNMB, MIR148A,
HOXA11, ENSG00000273961, AC020743.2, ZNF680, ENSG00000282381, FAM237B, ZKSCAN1, SRRT, SLC26A5-AS1, MIR96, MIR183, CHCHD3, ENSG00000226592, ZNF467, ENSG00000218672, LMBR1, ENSG00000289036, AP006248.6, LZTS1, PHYHIP, LINC02099, UNC5D, C8orf44-SGK3, ZFHX4-AS1, MIR3150BHG,
MIR3150A, MIR3150B, LOC124901990, FAM135B, LY6S-AS1, ZFTRAF1, TMEM276, DNAJB5-DT, TPM2, ENSG00000213866, ENSG00000290848, PGM5-AS1, ENSG00000225385, CENPP, FRRS1L, PTGS1, AL162586.2, LOC102723566, DPM2, GOLGA2, SWI5, HMCN2, ENSG00000289000, SURF6, C9orf163,
NLGN4X, PTCHD1, ENSG00000289708, ZNF182, SPACA5, AL158055.1, AC233976.1, LOC105377209, MTMR8, ERCC6L, NXT2, KIAA1210, SLC25A14, RTL8C, MIR3202-1, MIR3202-2, TNFRSF4, PRXL2B, HES3, PIK3CD-AS1, DHRS3, ENSG00000288927, RNU1-6P, ENSG00000285823, RPL18AP4,
C1orf216, ENSG00000233118, TMEM125, KRT8P47, ERI3, PTCH2, YIPF1, ENSG00000283445, AC099791.4, WLS, ENSG00000289582, TAF13, SLC6A17, AL355990.2, KRT18P57, ENSG00000233730, ENSG00000281571, RNVU1-14, AC245014.3, BCL9, ENSG00000203804, ENSG00000237920, IGSF8, ARHGAP30, ENSG00000225122,
ENSG00000234142, BLZF1, NME7, MRPS14, BRINP3, KIF14, IL19, ENSG00000228247, LINC01348, MTCO1P38, SPMIP3, AL591848.4, GCSAML, OR2AJ1, HSD17B7P2, ENSG00000271173, RNU7-38P, ENSG00000280166, AC012560.1, PLAC9, CERNA2, ENSG00000235150, ACTR1A, ENSG00000237242, B4GALNT4,
ENSG00000287935, OLFML1, DEPDC7, LOC100507384, CSTPP1, ZP1, SLC22A8, DNAJC4, CST6, NDUFS8, GLTC1, AP003498.2, AP001922.3, DEUP1, YAP1, YAP1-DT, ENSG00000254569, CASP4, C11orf65, AP001360.3, DCPS, TIRAP-AS1, ENSG00000255966, MIR200C, GABARAPL1,
AC008250.2, AC087239.1, ENSG00000289928, RPS10P20, SMUG1, GTSF1, SLC39A5, TBC1D15, ENSG00000205056, ENSG00000258357, EID3, UNG, ENSG00000286220, ENSG00000290863, HVCN1, SRRM4, TCTN2, PIWIL1, ULK1, LOC107984132, LINC00539, ENSG00000273628, AMER2, PDX1, MAB21L1,
ENSG00000230710, MTRF1, ENSG00000287599, ENSG00000236972, POU4F1, ZIC5, ENSG00000261057, DAOA, TRAV34, TRAJ33, AL133163.2, MIR548H1, ZFYVE26, ADAM21, SYNJ2BP, SYNJ2BP-COX16, PTGR2, ENSG00000258653, ENSG00000275198, AL133240.1, SCARNA13, AL355836.3, ENSG00000289917, ENSG00000260285, ENSG00000259098,
LOC283683, SNORD116-17, SNORD116-16, AC022613.3, NDUFAF1, ENSG00000270378, RPS13P8, AC018926.2, DNAAF4, DNAAF4-CCPG1, LOC107984784, ENSG00000260483, ADAMTS7P3, ADAMTS7P1, ENSG00000290944, RAMAC, ENSG00000176700, ENSG00000286505, ENSG00000260123, LINC01585, AC015660.5, ENSG00000279970, MIR3176, ENSG00000260702, ENSG00000280153,
BMERB1, ENSG00000260255, AC026462.4, RPGRIP1L, FTO, IRX3, BEAN1, CKLF, CES4A, ENSG00000289415, HSF4, LOC100420066, ENSG00000260664, AC009053.2, PDPR2P, CLEC3A, SLC22A31, SCARF1, ENSG00000279040, ENSG00000215067, RNASEK, ZNF287, MIEF2, ENSG00000266416, FOXN1,
NSRP1, AC104984.2, hsa-mir-423, MIR423, MIR3184, SLC6A4, AC079336.1, AC079336.4, ENSG00000279781, ENSG00000279806, LOC105371773, KRTAP3-4P, KRTAP9-1, AC067852.3, RPS2P47, KPNB1-DT, AC036222.1, PRAC1, RPL5P33, LOC100418888, AC090618.1, LPO, AC025048.7, RN7SL735P, AC007780.1,
AC015802.1, LOC122455342, AC127496.5, ADGRA3P1, LINC02958, DSC3, ZNF24, SYT4, SS18L2P2, LINC01929, AC015819.2, AC012101.1, ZNF516-AS1, PARD6G-AS1, ENSG00000267125, MIR637, SIRT6, XAB2, LRRC8E, KRI1, ENSG00000249840, ZNF563, MAN2B1, WDR83, CLEC17A,
YPEL5P4, ENSG00000288618, HSH2D, LRRC25, ENSG00000259242, ZNF99, LINC01858, ZNF91, RBM42, ZNF345, ENSG00000291239, DYRK1B, ZNF223, ZNF233, RELB, GPR4, C5AR2, AC026803.2, RRAS, TBC1D17, ENSG00000228799, SNTG2, SNTG2-AS1, ENSG00000290112, ENSG00000272002,
LOC100506274, RAD51AP2, DPYSL5, AC016995.1, ENSG00000279485, LINC00309, ENSG00000229948, DNAH6, MRPL35, KRCC1, FOXI3, VWA3B, ENSG00000287832, AC108058.1, AC009505.1, PAX8, CCDC74A, TOMM40P4, ENSG00000290902, DARS1, ENSG00000283228, MTND5P30, MTND4P28, AC009487.1, AC009487.3,
ENSG00000237844, ENSG00000230482, LOC100420775, LINC01280, USP37, CNOT9, AC062015.1, PID1, AC084030.1, AC124861.2, LOC105373973, SNRPB, SHLD1, PTPRT, PTPRT-DT, LOC105372630, ZSWIM1, SPATA25, LOC100131496, LOC101927377, ENSG00000289329, ZMYND8, ENSG00000283529, ENSG00000290421, TSHZ2,
ENSG00000235415, BCAS1, RBBP8NL, MIR133A2, LINC00659, SAMSN1, USP16, AF129075.2, SETD4, KRTAP10-11, AP001476.1, MIR648, AC000067.1, IGLJ5, ENSG00000231466, LOC105372971, LGALS1, ENSG00000235513, LINC01315, AC022382.2, LINC02011, AC091493.1, ENSG00000214286, RPL14, ENSG00000231280,
AC006058.3, SACM1L, ENSG00000230530, IP6K2, QARS1, ERC2-IT1, AC126121.2, AC104435.2, CNTN3, TAGLN3, UPK1B, ARHGAP31, ENSG00000229048, COL6A6, MME, AC007849.1, SLC7A14, GHSR, RPL8P4, LINC00578, ENSG00000260261, ZNF718, CPLX1, ENSG00000246095, DTHD1,
ZAR1, SRP72, ENSG00000289393, ENSG00000248692, SLC4A4, COX18, THAP9, THAP9-AS1, ENSG00000216425, COL25A1, AC106864.1, ANK2-AS1, NDST4, MAB21L2, NAF1, ENSG00000250636, ENSG00000271230, ENSG00000280338, LINC01194, LOC105374655, RPSAP38, ISL1, ITGA2, ZSWIM6, THBS4,
EPB41L4A-AS3, TSSK1B, CATSPER2P2, ZNF474, ENSG00000247311, LINC02240, AC109439.2, NME5, ZMAT2, JAKMIP2, SPINK1, MIR143, TTC1, LINC01947, TENM2, ENSG00000253269, ENSG00000213376, GRM6, ZNF879, ENSG00000250999, LOC102725231, AC008443.3, FOXF2, ENSG00000234261, H2AC11,
ENSG00000216676, ENSG00000275906, CCHCR1, TNF, CLIC1, ENSG00000289637, EHMT2, MLN, ENSG00000164393, KHDRBS2, ENSG00000289988, MAP3K7, RNU6-117P, LOC105377940, SMLR1, ENSG00000236822, NUP43, LOC101929297, ENSG00000216966, LOC101929460, AC147651.3, AC073957.1, MIR4656, AC018648.1, ENSG00000226838,
ENSG00000230796, ENSG00000237639, ZNF273, VKORC1L1, AC068533.3, CALN1, MLXIPL, ENSG00000219039, CEP41, REPIN1-AS1, GIMAP5, LOC105375614, MIR5707, ENSG00000284661, MIR124-1HG, RNU6-1084P, ENSG00000255144, PSD3-AS1, RHOBTB2, DCTN6, DCTN6-DT, SNORD13, CHRNA6, ENSG00000290028, CLXN,
OPRK1, MOS, LINC01606, ENSG00000253834, ENSG00000254119, ENSG00000254105, LOC105375924, LRRCC1, ENSG00000253528, ENSG00000237704, NACA4P, GRHL2-DT, TAF2, AP005717.2, AL137071.1, RNU6-694P, AL162388.2, CNTFR, AL133410.2, FAM221B, ENSG00000285645, ENSG00000250850, RPS20P25, SHC3, ENSG00000275756,
NOL8, SLC71A2, RNF20, SVEP1, RNU7-171P, ENSG00000224307, ENSG00000230289, PRRT1B, LINC01502, ARSD, ARSL, ENSG00000223498, ENSG00000236285, EBP, ENSG00000286268, ENSG00000230216, APEX2, LINC01278, ENSG00000230039, LOC124905290, GPR174, APOOL, ZNF711, TIMM8A, TCEAL1,
TBC1D8B, ENSG00000224341, LAMP2, TEX13C, RBMX, PLXNA3, SNORA56, AC006157.1, PRKY, ENSG00000273693, TMEM240, GABRD, ENSG00000289914, ENSG00000215785, PDPN, ENSG00000291077, ENSG00000290849, ENSG00000268869, RNU1-5P, RNF186, RNF186-AS1, ENSG00000236073, ID3, IFNLR1, SDC3,
NDUFS5, RNF220, LINC01738, SAMD13, RN7SL692P, MIR2682, RTCA, ENSG00000224616, ENSG00000230932, AL355306.2, LINC01356, SELENBP1, RPL34P5, CYCSP52, CRPP1, ENSG00000254706, ENSG00000213058, ENSG00000229747, ENSG00000229220, KDM5B, ZC3H11A, ZBED6, FCAMR, CD46, ITPKB-IT1

Transcription factor: CTCF (CCCTC-binding factor)
